Gene set: Early-onset nuclear cataract ORPHA:98991
Species: Homo sapiens
Database: Enrichr library Orphanet Augmented 2021
Set type: genes associated with a disease
Resource: http://www.orphadata.org/

Genes (118):
- CRYAA (crystallin alpha A)
- HSPB8 (heat shock protein family B (small) member 8)
- CAP2 (cyclase associated actin cytoskeleton regulatory protein 2)
- SNAI2 (snail family transcriptional repressor 2)
- EPB41L1 (erythrocyte membrane protein band 4.1 like 1)
- WFS1 (wolframin ER transmembrane glycoprotein)
- CRYGC (crystallin gamma C)
- PTPN21 (protein tyrosine phosphatase non-receptor type 21)
- CD276 (CD276 molecule)
- GPX8 (glutathione peroxidase 8 (putative))
- NCKAP1 (NCK associated protein 1)
- PPIC (peptidylprolyl isomerase C)
- YAP1 (Yes1 associated transcriptional regulator)
- CRYBB2 (crystallin beta B2)
- ENAH (ENAH actin regulator)
- LAMC1 (laminin subunit gamma 1)
- TSPAN9 (tetraspanin 9)
- TRNP1 (TMF1 regulated nuclear protein 1)
- KIAA1217 (KIAA1217)
- DDAH1 (dimethylarginine dimethylaminohydrolase 1)
- NES (nestin)
- CRYBB3 (crystallin beta B3)
- PTPRU (protein tyrosine phosphatase receptor type U)
- NXN (nucleoredoxin)
- SMARCA1 (SNF2 related chromatin remodeling ATPase 1)
- FERMT2 (FERM domain containing kindlin 2)
- ITGB5 (integrin subunit beta 5)
- CASKIN2 (CASK interacting protein 2)
- MYO1B (myosin IB)
- FIGN (fidgetin, microtubule severing factor)
- TEAD4 (TEA domain transcription factor 4)
- CCN2 (cellular communication network factor 2)
- GNG12 (G protein subunit gamma 12)
- SLC44A3 (solute carrier family 44 member 3)
- NAV2 (neuron navigator 2)
- CCN1 (cellular communication network factor 1)
- MIP (major intrinsic protein of lens fiber)
- WWTR1 (WW domain containing transcription regulator 1)
- FAT1 (FAT atypical cadherin 1)
- CARD10 (caspase recruitment domain family member 10)
- ERRFI1 (ERBB receptor feedback inhibitor 1)
- PLS3 (plastin 3)
- SYDE1 (synapse defective Rho GTPase activating protein 1)
- BFSP1 (beaded filament structural protein 1)
- TENM3 (teneurin transmembrane protein 3)
- CRYBB1 (crystallin beta B1)
- TJP1 (tight junction protein 1)
- CRYGD (crystallin gamma D)
- CDR2L (cerebellar degeneration related protein 2 like)
- SOX9 (SRY-box transcription factor 9)
- SNX7 (sorting nexin 7)
- SH3D19 (SH3 domain containing 19)
- HSPA12A (heat shock protein family A (Hsp70) member 12A)
- GPC1 (glypican 1)
- KIRREL1 (kirre like nephrin family adhesion molecule 1)
- BOK (BCL2 family apoptosis regulator BOK)
- COL4A2 (collagen type IV alpha 2 chain)
- SRPX (sushi repeat containing protein X-linked)
- AMOTL2 (angiomotin like 2)
- FKBP10 (FKBP prolyl isomerase 10)
- LAMB1 (laminin subunit beta 1)
- MID1 (midline 1)
- FYCO1 (FYVE and coiled-coil domain autophagy adaptor 1)
- BCAR1 (BCAR1 scaffold protein, Cas family member)
- SEMA3F (semaphorin 3F)
- CRYBA1 (crystallin beta A1)
- S100A16 (S100 calcium binding protein A16)
- RTKN (rhotekin)
- MMP15 (matrix metallopeptidase 15)
- DAB2IP (DAB2 interacting protein)
- CHST3 (carbohydrate sulfotransferase 3)
- ADAMTS15 (ADAM metallopeptidase with thrombospondin type 1 motif 15)
- DAG1 (dystroglycan 1)
- LARP6 (La ribonucleoprotein 6, translational regulator)
- LRIG3 (leucine rich repeats and immunoglobulin like domains 3)
- EPHA2 (EPH receptor A2)
- RBFOX2 (RNA binding fox-1 homolog 2)
- PACSIN3 (protein kinase C and casein kinase substrate in neurons 3)
- TEAD1 (TEA domain transcription factor 1)
- SCARA3 (scavenger receptor class A member 3)
- GJA8 (gap junction protein alpha 8)
- GJA3 (gap junction protein alpha 3)
- NR2F2 (nuclear receptor subfamily 2 group F member 2)
- ERBB2 (erb-b2 receptor tyrosine kinase 2)
- SH3BP4 (SH3 domain binding protein 4)
- DOCK1 (dedicator of cytokinesis 1)
- NUAK1 (NUAK family kinase 1)
- UNC45B (unc-45 myosin chaperone B)
- RHBDF1 (rhomboid 5 homolog 1)
- SERPINH1 (serpin family H member 1)
- SEPTIN10 (septin 10)
- TEAD3 (TEA domain transcription factor 3)
- RAI14 (retinoic acid induced 14)
- CRYBA2 (crystallin beta A2)
- PALLD (palladin, cytoskeletal associated protein)
- PTPRF (protein tyrosine phosphatase receptor type F)
- EGFR (epidermal growth factor receptor)
- GLI2 (GLI family zinc finger 2)
- PARVA (parvin alpha)
- KITLG (KIT ligand)
- TEAD2 (TEA domain transcription factor 2)
- ANTXR1 (ANTXR cell adhesion molecule 1)
- CCND1 (cyclin D1)
- AADAT (aminoadipate aminotransferase)
- NHS (NHS actin remodeling regulator)
- ADCY6 (adenylate cyclase 6)
- PCGF2 (polycomb group ring finger 2)
- AJUBA (ajuba LIM protein)
- COL4A6 (collagen type IV alpha 6 chain)
- RND3 (Rho family GTPase 3)
- CRYAB (crystallin alpha B)
- GATA6 (GATA binding protein 6)
- BMP4 (bone morphogenetic protein 4)
- MAGI1 (membrane associated guanylate kinase, WW and PDZ domain containing 1)
- LAMB2 (laminin subunit beta 2)
- OBSL1 (obscurin like cytoskeletal adaptor 1)
- DSP (desmoplakin)
- FKBP9 (FKBP prolyl isomerase 9)
